Organism: Schizosaccharomyces pombe
Source: Gene Ontology annotations
Aspect: molecular function
Evidence codes: IBA biological aspect of ancestor; IEA electronic annotation

Genes annotated directly (1):
- his6 (1-(5-phosphoribosyl)-5-): enables, IEA; IBA

GO term: 1-(5-phosphoribosyl)-5-[(5-phosphoribosylamino)methylideneamino]imidazole-4-carboxamide isomerase activity
Catalysis of the reaction: 1-(5-phosphoribosyl)-5-[(5-phosphoribosylamino)methylideneamino]imidazole-4-carboxamide = 5-[(5-phospho-1-deoxy-D-ribulos-1-ylimino)methylamino]-1-(5-phospho-D-ribosyl)imidazole-4-carboxamide.
Identifier: GO:0003949
Parent terms: is a intramolecular oxidoreductase activity, interconverting aldoses and ketoses
